Organism: Homo sapiens
Source: MSigDB 2026.2.Hs, GO biological process

Members (48):
ACTN3, ADIPOQ, AP2A1, C1QTNF12, C1QTNF3, CBFA2T3, CLK2, CLTC, CRY1, ENPP1, EP300, ERFE, FBP1, FLCN, GCK, GIT1, GRB10, GSK3A, GSK3B, HDAC4, INPP5K, INS, KAT2A, MIR1271, MIR15B,
MIR195, MST1, MTCL2, NCOR1, NR0B1, NUPR1, PASK, PFKFB1, PGP, PLEK, PPARA, PPP1R3B, PPP2CA, PRKACA, SELENOS, SIK1, SIRT6, STING1, TCF7L2, TGFB1, TIGAR, TRIM63, USP7

Set: GOBP_NEGATIVE_REGULATION_OF_CARBOHYDRATE_METABOLIC_PROCESS
negative regulation of carbohydrate metabolic process
Exact source: GO:0045912
